# PMC4342515 F1

Organism: Homo sapiens
Source: Enrichr library PFOCR Pathways 2023
Set type: genes read from a pathway figure of a published paper
Resource: https://pfocr.wikipathways.org/

Genes (12):
ATM, CDK2, CDK4, CDK6, E2F1, ERBB2, ING4, MDM2, NRP1, RAB40C, RBP2, SP2

Study: PMC4342515
